Set: Hyponatremia
Species: Homo sapiens
Database: Harmonizome dataset CTD Gene-Disease Associations
Description: An abnormally decreased sodium concentration in the blood. (Human Phenotype Ontology, HP_0002902)
Link: http://ctdbase.org/detail.go?type=disease&acc=MESH:D007010
Set type: disease
Association: gene-disease associations by manual literature curation
Measurement: association by literature curation

Genes (330):
TRPV4, OXT, IFNG, AVP, CASP3, FOS, CYP3A4, ABCB1, CAT, TNF, SLC22A2, BCL2, VEGFA, IL6, CYP3A5, REN, GSTP1, PTGS2, AKT1, BDNF, MAPK3, MAPK1, AGT, BCL2L1, POMC,
CCL2, FAS, BAX, HTR2C, CYP2D6, CYP2C19, NPPA, IL1B, ABCC1, TP53, EGR1, CASP9, NR3C1, CASP8, CXCL8, SOD1, VCAM1, SCD, MAPK8, CASP7, PRL, NUPR1, TGFB1, RELA, INHBE,
CYP2C9, HTR2A, GSK3B, SOD2, EDN1, PPP1R15A, GADD45A, CDKN1B, MYC, NOS2, SLC2A3, F3, KCNH2, JUN, SERPINE1, DEPP1, GDPD3, WIPI1, HMOX1, PARP1, NR3C2, ASAH1, ASNS, DDIT3, HSPA8,
ICAM1, EGFR, MAPK14, ABCC2, CDKN1A, UGT1A1, ABCC3, GJA1, TAGLN, FGF2, GPX1, CCND1, ALDH1A1, FNDC4, PPARG, NFKBIA, MPO, HTR1A, NR1I2, CYP1A2, CRH, SLC6A4, BAD, SGK1, MMP9,
ALB, STAT3, HMGCS1, NFKB1, IL1A, GNAS, DDIT4, CYP2C8, CYP1A1, ABCG2, POR, IL10, ZNF45, ARC, PLAU, TRIM2, GRPEL1, GOT2, THBS1, CCNB1, FABP1, BTG3, MAP2K2, CCND3, CDKN2A,
CCNG2, SLC22A5, ISG20L2, EDNRB, INS, PLAT, GDF15, FASLG, LSS, CTNNB1, MGMT, ZBTB24, ID2, IGF1, DUSP1, UBA52, TAC1, CDH1, TNFRSF10B, PRC1, S100A9, NOS3, NFE2L2, ABCC4, ZNF544,
NOS1, GABRA1, HERPUD1, RB1, CDK2, ABCB11, CDK5, GSTM1, PCNA, NBN, GCLC, NGF, BLM, TOR1A, DCAF8, RRM2, EPRS1, TPI1, NPY, BAK1, DRD1, MAOA, ATP1A1, SERPINA3, XIAP,
XBP1, E2F1, ERBB2, ATF2, BIRC5, BTG2, MDM2, AQP2, LHX2, SLC22A1, TNFSF10, TNNI3, PELO, MMP2, MBP, PHLDA3, STBD1, FOSB, EGF, EGR2, KLF6, NR0B2, RGS16, AP1S1, GCLM,
DRD2, PPP3CA, EPHX1, PLXND1, CSF2, CHAC1, VWF, TNFAIP3, PROC, HIF1A, CASP6, CALCA, S100A8, EIF4B, EPO, APAF1, NTS, UTP3, INTS15, CCDC51, PTK2, PLCB1, CREB1, ARF1, MAP2K1,
FANCG, SLC2A1, RAC1, TFAP2A, SLC22A7, NPPB, ABHD4, BCL2L11, CDC25A, FOSL2, CFLAR, GSTT2, ITGAM, HPN, CDA, SAT1, INHA, RRAS2, CDKN2C, SLC22A3, PPARA, SPP1, TIMP1, TGFB2, RBM17,
TRIM38, SREBF1, ZNF232, HPSE, ZNF202, RAB8A, ANG, PIGA, KIF20A, UNG, PUS3, AKR1C2, TRIB3, TUBA4A, CDK4, TH, ACKR3, TRAF2, CREM, GAD1, EFNA5, CAMK2D, ARPC4, CDC6, IL7,
NINJ1, CD44, ACTA2, ZNF200, INKA2, NRP1, BID, HTR7, DPYD, MAPK9, SIVA1, AKR1C1, GEM, TNFSF9, CP, DBH, FLT1, MED13L, SLC22A8, S1PR1, THNSL2, KDM4B, SLC22A6, ATP6V1B1, FOXJ2,
SREBF2, TMEM80, GRIK2, ADORA1, MCM10, MAP3K8, IGFBP5, GADD45G, BPTF, ELK3, EDNRA, BIRC3, ZBED1, CES2, LDLR, RASSF1, SLC1A5, GSTM2, SYP, GSTT1, TGFBR2, KCNJ3, ATP2A2, TMEM185B, MAP7,
NREP, PRKCB, PENK, CA2, STMN1
